GO term: smooth muscle adaptation
Species: Homo sapiens
Database: Gene Ontology annotations
Description: Any process in which smooth muscle adapts, with consequent modifications to structural and/or functional phenotypes, in response to a stimulus. Stimuli include contractile activity, loading conditions, substrate supply, and environmental factors. These adaptive events occur in both muscle fibers and associated structures (motoneurons and capillaries), and they involve alterations in regulatory mechanisms, contractile properties and metabolic capacities.
Identifier: GO:0014805
Parent terms: is a muscle adaptation
Child terms with annotated genes: smooth muscle hyperplasia (2); smooth muscle hypertrophy (1)
Aspect: biological process
Evidence codes: NAS non-traceable author statement

Genes annotated directly (4):
- IL1B (interleukin 1 beta): involved in, NAS PMID:16477012
- IL1R1 (interleukin 1 receptor type 1): involved in, NAS PMID:16477012
- PDGFB (platelet derived growth factor subunit B): involved in, NAS PMID:16477012
- PDGFRB (platelet derived growth factor receptor beta): involved in, NAS PMID:16477012

Further genes annotated to more specific terms (3):
- CYBA (cytochrome b-245 alpha chain)
- HMOX1 (heme oxygenase 1)
- NOS3 (nitric oxide synthase 3)
